Set: HP_DECREASED_CIRCULATING_TOTAL_IGG_CONCENTRATION
Species: Homo sapiens
Database: MSigDB 2026.2.Hs, Human Phenotype Ontology
Description: Decreased circulating total IgG concentration. A reduction beneath the normal level of total immunoglobulin G (IgG) in the blood. [PMID:17910333]
Exact source: HP:0032132

Members (13):
ATP6AP1 CD19 CD81 CR2 IKZF2 IRF4 IVNS1ABP KDM6A KMT2D KNSTRN MS4A1 PIK3CD SYK
